Organism: Sus scrofa
Source: Gene Ontology annotations
Aspect: biological process
Evidence codes: IEA electronic annotation

Genes annotated directly (2):
- LEP (leptin): involved in, IEA
- SRRM3 (serine/arginine repetitive matrix 3): involved in, IEA

GO term: negative regulation of glucagon secretion
Any process that stops, prevents, or reduces the frequency, rate or extent of the regulated release of glucagon.
Identifier: GO:0070093
Synonyms: down regulation of glucagon secretion; down-regulation of glucagon secretion; downregulation of glucagon secretion
Parent terms: is a regulation of glucagon secretion; is a negative regulation of peptide hormone secretion
Regulates: negatively regulates glucagon secretion
